GORASP2 (Homo sapiens): relations recorded in MSigDB transcription factor motif sets

GORASP2 has its expression controlled by ETS2; GTF3A; TCF3.